CRIZOTINIB
Homo sapiens, Probes & Drugs

Targets (193):
- MAPK6: biochemical pActivity 5.47
- AAK1 (AP2 associated kinase 1): biochemical pActivity 5.64
- SLC6A4: biochemical pActivity 5.0
- MAP4K1: biochemical pActivity 6.56
- INPPL1: biochemical pActivity 5.26
- PRKAA1: biochemical pActivity 5.62
- FGFR3: biochemical pActivity 5.52
- STK4: biochemical pActivity 6.24
- NEK7: biochemical pActivity 5.24
- IRAK1: biochemical pActivity 6.36
- MAP3K7: biochemical pActivity 5.75
- STK3 (serine/threonine kinase 3): biochemical pActivity 6.0
- TNK2: biochemical pActivity 6.12
- LCK: biochemical pActivity 6.68; cellular pActivity 5.56
- AGTR1: biochemical pActivity 4.54
- PIK3CA: biochemical pActivity 7.96
- PLK4 (polo like kinase 4): biochemical pActivity 7.22
- BMPR1B: biochemical pActivity 6.64
- EPHA4: biochemical pActivity 6.44
- DLK1: biochemical pActivity 6.77
- EPHB6: biochemical pActivity 7.24
- ADRA2A: cellular pActivity 4.82
- GABRG2: cellular pActivity 4.77
- RIPK4: biochemical pActivity 5.68
- NTRK2: biochemical pActivity 7.88
- RIPK3: biochemical pActivity 5.17
- STK35: biochemical pActivity 6.21
- CDKL2: biochemical pActivity 5.68
- SBK1 (SH3 domain binding kinase 1): biochemical pActivity 5.89
- ANKK1: biochemical pActivity 6.11
- MAP3K12: biochemical pActivity 6.77
- MAP2K3: biochemical pActivity 5.48
- FER: biochemical pActivity 6.57
- GABRA2 (gamma-aminobutyric acid type A receptor subunit alpha2): cellular pActivity 4.77
- SRPK3: biochemical pActivity 5.09
- NTRK3: biochemical pActivity 7.72
- TGFBR1: biochemical pActivity 5.73
- MINK1: biochemical pActivity 5.36
- MC3R: biochemical pActivity 4.7
- MERTK: biochemical pActivity 8.44
- EML4: biochemical pActivity 6.07; cellular pActivity 6.43
- PDE4D: biochemical pActivity 5.32
- MAPK7: biochemical pActivity 6.29
- ADRA1A: biochemical pActivity 6.13; cellular pActivity 5.96
- BCR: biochemical pActivity 5.61
- ALK: inhibitor; biochemical pActivity 9.0; cellular pActivity 6.49
- SYK: biochemical pActivity 5.6
- EPHB4: biochemical pActivity 6.7
- EPHA3: biochemical pActivity 6.16
- CDK11A: biochemical pActivity 6.38
- IKBKE: biochemical pActivity 5.86
- EPHA8: biochemical pActivity 6.55
- RIOK3: biochemical pActivity 5.4
- PIP5K1A: biochemical pActivity 5.5
- SLC6A3: biochemical pActivity 5.11
- BTK: biochemical pActivity 5.11
- JAK3 (Janus kinase 3): biochemical pActivity 6.7; cellular pActivity 5.87
- IRAK4: biochemical pActivity 5.44
- ABL1: biochemical pActivity 7.0; cellular pActivity 5.94
- TBK1: biochemical pActivity 6.16
- DMPK: biochemical pActivity 5.85
- ADORA3: biochemical pActivity 5.05
- MAP4K3: biochemical pActivity 7.12; cellular pActivity 5.77
- VHL: cellular pActivity 5.68
- NTRK1: biochemical pActivity 8.03
- DCLK2: biochemical pActivity 6.43
- IRAK3: biochemical pActivity 6.86
- PTK2B (protein tyrosine kinase 2 beta): biochemical pActivity 6.72
- INSR: biochemical pActivity 6.58; cellular pActivity 5.66
- GOPC: cellular pActivity 7.3
- HIPK4: biochemical pActivity 5.44
- PRKD3: biochemical pActivity 6.18
- TAOK3: biochemical pActivity 6.31
- FLT1: biochemical pActivity 5.64
- TYRO3: biochemical pActivity 6.9; cellular pActivity 7.66
- CDK11B: biochemical pActivity 6.12
- MAP4K5: biochemical pActivity 6.52
- DCLK1: biochemical pActivity 6.48
- CRBN: cellular pActivity 6.97
- STK10: biochemical pActivity 6.46
- TAOK2: biochemical pActivity 6.05
- GRK4: biochemical pActivity 5.38
- KDR: biochemical pActivity 5.79
- DYRK2: biochemical pActivity 5.4
- PTGS1: biochemical pActivity 5.09
- AURKA: biochemical pActivity 6.58
- SLC6A2: biochemical pActivity 5.1
- FES: biochemical pActivity 6.35
- STK26: biochemical pActivity 5.55
- NPM1 (nucleophosmin 1): biochemical pActivity 8.7; cellular pActivity 7.29
- BMX: biochemical pActivity 5.44
- MAP3K1: biochemical pActivity 5.85
- TIE1: biochemical pActivity 6.96
- NUAK2: biochemical pActivity 6.92
- YES1: biochemical pActivity 6.11
- PRKD1: biochemical pActivity 6.0
- SLC34A2: cellular pActivity 7.29
- EPHA2 (EPH receptor A2): biochemical pActivity 7.0
- BMP2K: biochemical pActivity 6.13
- HTR2A: biochemical pActivity 5.63; cellular pActivity 4.89
- FRK: biochemical pActivity 5.77
- MAP3K15: biochemical pActivity 5.55
- SIK2: biochemical pActivity 6.7
- ABL2: biochemical pActivity 6.36
- MLNR: biochemical pActivity 4.8
- KIT: biochemical pActivity 5.76
- RET: biochemical pActivity 5.78
- TAOK1 (TAO kinase 1): biochemical pActivity 5.92
- PTK2: biochemical pActivity 6.36
- FYN: biochemical pActivity 5.89
- NPY1R: biochemical pActivity 5.07
- CD74: cellular pActivity 8.0
- CASK: biochemical pActivity 6.85
- SDC4: cellular pActivity 7.77
- EPHA7: biochemical pActivity 6.33
- SBK3: biochemical pActivity 6.62
- EGFR (epidermal growth factor receptor): biochemical pActivity 5.87
- ACVR1B: biochemical pActivity 6.07
- LTK: biochemical pActivity 8.33
- MET (MET proto-oncogene, receptor tyrosine kinase): inhibitor; biochemical pActivity 8.9; cellular pActivity 7.82; drug target
- ACAD11: biochemical pActivity 5.72
- GABRB2 (gamma-aminobutyric acid type A receptor subunit beta2): cellular pActivity 4.77
- TESK1: biochemical pActivity 6.42
- TXK (TXK tyrosine kinase): biochemical pActivity 6.07
- LIMK1: biochemical pActivity 5.9
- CDK7: biochemical pActivity 6.48
- ZAP70: biochemical pActivity 5.38
- DDR1: biochemical pActivity 6.29
- RIPK2: biochemical pActivity 6.05
- MAP4K2: biochemical pActivity 6.92
- CAMKK2: biochemical pActivity 5.82
- MUSK: biochemical pActivity 7.34
- SLK: biochemical pActivity 6.84
- FGR: biochemical pActivity 6.17
- RIOK1: biochemical pActivity 5.21
- PTGS2: biochemical pActivity 4.7
- IGF1R: biochemical pActivity 6.48
- KCNH2: biochemical pActivity 5.8
- MST1R: inhibitor; biochemical pActivity 7.35; cellular pActivity 7.1
- AURKB: biochemical pActivity 6.52
- TEK: biochemical pActivity 6.57; cellular pActivity 6.35
- EPHB1: biochemical pActivity 6.92
- ULK3: biochemical pActivity 5.17
- LIMK2: biochemical pActivity 5.76
- TNK1: biochemical pActivity 6.5
- ADRB3: biochemical pActivity 4.85
- COQ8B: biochemical pActivity 5.96
- AURKC: biochemical pActivity 5.37
- ACVR1: biochemical pActivity 6.36
- MAP3K3: biochemical pActivity 6.96
- NEK9: biochemical pActivity 6.1
- BLK: biochemical pActivity 6.96
- IKBKB: biochemical pActivity 5.26
- EPHA1: biochemical pActivity 6.85
- EIF2AK2: biochemical pActivity 5.96
- MLKL: biochemical pActivity 6.66; cellular pActivity 6.66
- RPS6KB1: biochemical pActivity 6.19
- MAOA: biochemical pActivity 4.52
- EPHA6: biochemical pActivity 7.23
- HTR2B: biochemical pActivity 6.5; cellular pActivity 5.57
- RIPK1: biochemical pActivity 5.89
- SRC: biochemical pActivity 6.25
- AXL: biochemical pActivity 7.32; cellular pActivity 7.1
- TYK2: biochemical pActivity 5.9
- CSF1R: biochemical pActivity 6.68
- SRPK1: biochemical pActivity 5.75
- CHRNA4: biochemical pActivity 4.89
- DSTYK: biochemical pActivity 6.35
- GABRA1: cellular pActivity 4.77
- JAK2: biochemical pActivity 7.25; cellular pActivity 7.76
- PRKD2 (protein kinase D2): biochemical pActivity 5.19
- HRH2: biochemical pActivity 5.38
- NR1I2: biochemical pActivity 5.16
- ULK1: biochemical pActivity 6.0
- MAP3K19: biochemical pActivity 6.01
- ULK2: biochemical pActivity 5.8
- INSRR: biochemical pActivity 6.22
- JAK1: biochemical pActivity 6.48; cellular pActivity 6.25
- GHSR: biochemical pActivity 4.86
- ROCK1: biochemical pActivity 5.43
- CACNA1C: biochemical pActivity 5.81
- MC4R: biochemical pActivity 4.7
- MAP3K13: biochemical pActivity 6.64
- NIM1K: biochemical pActivity 5.34
- TNNI3K: biochemical pActivity 6.96
- LYN: biochemical pActivity 6.03
- ITK: biochemical pActivity 5.7
- ROCK2: biochemical pActivity 5.48
- EPHA5: biochemical pActivity 6.0
- MAP3K2: biochemical pActivity 7.14
- ROS1: inhibitor; biochemical pActivity 8.19
- FLT3 (fms related receptor tyrosine kinase 3): biochemical pActivity 6.1
- ADRA2C: biochemical pActivity 5.92
